Organism: Caenorhabditis elegans
Source: Gene Ontology annotations
Aspect: molecular function
Evidence codes: IBA biological aspect of ancestor; IEA electronic annotation

Genes annotated directly (2):
- gpc-1 (Guanine nucleotide-binding protein subunit gamma): enables, IEA
- gpc-2 (G protein gamma domain-containing protein): enables, IEA; IBA

GO term: G-protein beta-subunit binding
Binding to a G-protein beta subunit.
Identifier: GO:0031681
Synonyms: G-beta protein subunit binding
Parent terms: is a protein binding
